# Epidermal or vascular cells, Lung

Organism: Homo sapiens
Source: singleCellBase
Tissue: Lung

Markers, PMID 32580738 (3):
- COL3A1 (collagen type III alpha 1 chain)
- IGFBP7 (insulin like growth factor binding protein 7)
- COL1A2 (collagen type I alpha 2 chain)

Papers: Single-cell transcriptome and antigen-immunoglobin analysis reveals the diversity of B cells in non-small cell lung cancer
